Organism: Homo sapiens
Source: miEAA, GO Annotations indirect mature

microRNAs (13):
hsa-miR-2682-3p, hsa-miR-33a-5p, hsa-miR-33b-5p, hsa-miR-4320, hsa-miR-4503, hsa-miR-5004-3p, hsa-miR-6512-3p, hsa-miR-6720-5p, hsa-miR-6781-3p, hsa-miR-6819-3p, hsa-miR-6849-3p, hsa-miR-6877-3p, hsa-miR-7856-5p

microRNA set: 'de novo' NAD biosynthetic process (GO:0034627)
